Organism: Sus scrofa
Source: miEAA, miRBase Chromosomes precursor

microRNAs (1):
ssc-mir-1307

microRNA set: Chromosome UScaf3737
